microRNA set: desensitization of G protein-coupled receptor signaling pathway by arrestin (GO:0002032)
Species: Homo sapiens
Database: miEAA, GO Annotations indirect mature

microRNAs (44):
hsa-miR-124-3p, hsa-miR-125a-3p, hsa-miR-1296-3p, hsa-miR-1302, hsa-miR-149-5p, hsa-miR-150-5p, hsa-miR-181a-5p, hsa-miR-181b-5p, hsa-miR-181c-5p, hsa-miR-181d-5p, hsa-miR-1914-3p, hsa-miR-194-3p, hsa-miR-2115-5p, hsa-miR-3184-5p, hsa-miR-3202, hsa-miR-329-3p, hsa-miR-330-5p, hsa-miR-361-3p, hsa-miR-362-3p, hsa-miR-3714, hsa-miR-3910, hsa-miR-423-5p, hsa-miR-4271, hsa-miR-4298, hsa-miR-4450,
hsa-miR-4645-3p, hsa-miR-4710, hsa-miR-4725-3p, hsa-miR-4747-5p, hsa-miR-491-5p, hsa-miR-506-3p, hsa-miR-5194, hsa-miR-5196-5p, hsa-miR-6077, hsa-miR-615-3p, hsa-miR-6734-5p, hsa-miR-6738-5p, hsa-miR-6779-5p, hsa-miR-6780b-5p, hsa-miR-6783-5p, hsa-miR-6857-5p, hsa-miR-7515, hsa-miR-8485, hsa-miR-9500
